Compounds and their targets, Probes & Drugs
Organism: Homo sapiens
Each line gives the genes, then the name.

PTPN1 (biochemical pActivity 5.04) -> LICOCHALCONE E
PTPN1 (biochemical pActivity 5.04); HIF1A (cellular pActivity 5.46); EPAS1 (cellular pActivity 5.2) -> ALBAFURAN A
PTPN1 (biochemical pActivity 5.07) -> PD180890
PTPN1 (biochemical pActivity 5.07) -> PD181284
PTPN1 (biochemical pActivity 5.08); ALOX5 (cellular pActivity 4.38) -> ARJUNOLIC ACID
PTPN1 (biochemical pActivity 5.09) -> PD179403
PTPN1 (biochemical pActivity 5.09) -> Tanzawaic Acid B
PTPN1 (biochemical pActivity 5.09); EPAS1 (cellular pActivity 5.19); HIF1A (cellular pActivity 5.19) -> KUWANON R
PTPN1 (biochemical pActivity 5.1); PTPN11 (biochemical pActivity 5.51); RUVBL1 (biochemical pActivity 4.82) -> PTP1B Inhibitor
PTPN1 (biochemical pActivity 5.11) -> FOLITENOL
PTPN1 (biochemical pActivity 5.12) -> OHIOENSIN C
PTPN1 (biochemical pActivity 5.14) -> ERYBREADIN C
PTPN1 (biochemical pActivity 5.15) -> PD179369
PTPN1 (biochemical pActivity 5.16); GAG-POL (cellular pActivity 6.7) -> BEVIRIMAT
PTPN1 (biochemical pActivity 5.16; cellular pActivity 5.16) -> PD008221
PTPN1 (biochemical pActivity 5.19) -> ERYBREADIN D
PTPN1 (biochemical pActivity 5.2); ALOX5 (cellular pActivity 4.38) -> UVAOL
PTPN1 (biochemical pActivity 5.22) -> CARBENOXOLONE
PTPN1 (biochemical pActivity 5.24); BACE1 (biochemical pActivity 5.21) -> GRIFOLIN
PTPN1 (biochemical pActivity 5.25) -> BVT-31
PTPN1 (biochemical pActivity 5.26) -> Kinsenoside
PTPN1 (biochemical pActivity 5.28) -> PD147988
PTPN1 (biochemical pActivity 5.28) -> PD181286
PTPN1 (biochemical pActivity 5.3); SKA (biochemical pActivity 5.44) -> GLABROL
PTPN1 (biochemical pActivity 5.31) -> α-Boswellic acid
PTPN1 (biochemical pActivity 5.31) -> MULBERROFURAN C
PTPN1 (biochemical pActivity 5.36) -> THONNINGIANIN A
PTPN1 (biochemical pActivity 5.36) -> OHIOENSIN G
PTPN1 (biochemical pActivity 5.38) -> ERYBREADIN B
PTPN1 (biochemical pActivity 5.39) -> LICOAGROCHALCONE A
PTPN1 (biochemical pActivity 5.42) -> OHIOENSIN A
PTPN1 (biochemical pActivity 5.46) -> OHIOENSIN F
PTPN1 (biochemical pActivity 5.48) -> Gancaonin I
PTPN1 (biochemical pActivity 5.49) -> Malol
PTPN1 (biochemical pActivity 5.5); PTPN11 (biochemical pActivity 7.16); PTPN6 (biochemical pActivity 5.68) -> PD166171
PTPN1 (biochemical pActivity 5.52) -> PHELLIGRIDIN I
PTPN1 (biochemical pActivity 5.57) -> Hederagenol
PTPN1 (biochemical pActivity 5.6) -> PD004300
PTPN1 (biochemical pActivity 5.61); PYGM (biochemical pActivity 4.77) -> BETULIN
PTPN1 (biochemical pActivity 5.69) -> GAMBOGENIC ACID
